Organism: Homo sapiens
Source: KEA3, PhosphoNetworks.rawKSI library
Content: substrates found on protein microarrays (PhosphoNetworks)

Substrates (23):
AIRE, ASAP3, CD99L2, CSRP3, EXOSC7, EZH1, FGR, HLCS, LZTS1, MYRF, NDUFB4, NEUROD1, PAGE4, PLK1, PRKACB, RAG2, RBM17, RSBN1, TBC1D10B, TERT, TRIM29, WDR45B, ZAP70

Kinase: HASPIN (histone H3 associated protein kinase)
